alpha-N-acetylgalactosaminidase deficiency type 1
Homo sapiens, GenCC gene-disease validity submissions

Identifier: MONDO:0012221

Genes (1):
- NAGA (alpha-N-acetylgalactosaminidase): strong (autosomal recessive, Genomics England PanelApp); strong (autosomal recessive, Labcorp Genetics (formerly Invitae)) PMID:1261422 PMID:8040340; supportive (autosomal recessive, Orphanet)
